Organism: Homo sapiens
Source: Harmonizome dataset DisGeNET Gene-Disease Associations
Set type: disease
Association: gene-disease associations curated from genetic association studies
Measurement: genetic association by data aggregation from genome-wide association and other genetic association studies

Genes (13):
ADAMTSL1, EIF2AK3, FOXE1, GLI3, KAT6B, NKX2-5, PAX8, POLR1C, POLR1D, SLC26A4, TCOF1, TPO, TSHR

Gene list: Thyroid Hypoplasia
Developmental hypoplasia of the thyroid gland. (Human Phenotype Ontology, HP_0005990)
Link: https://www.disgenet.org/browser/0/1/0/C0151516
